Organism: Mus musculus
Source: MSigDB 2026.2.Mm, Mammalian Phenotype Ontology

Members (6):
- Foxc2 (forkhead box C2)
- Kdr (kinase insert domain protein receptor)
- Nrp2 (neuropilin 2)
- Ptpn14 (protein tyrosine phosphatase, non-receptor type 14)
- Syk (spleen tyrosine kinase)
- Tie1 (tyrosine kinase with immunoglobulin-like and EGF-like domains 1)

Gene set: MP_LYMPHATIC_VESSEL_HYPERPLASIA
increase in the number of normal cells in normal arrangement in the lymphatic vessels, typically resulting in increased size
Exact source: MP:0004106
